Organism: Homo sapiens
Source: KEA3, GTEx.coexp library
Content: genes co-expressed with the kinase across GTEx samples

Co-expressed genes (300):
AAK1, ACOT7, ADGRA1, ADGRB2, AGBL4, AJAP1, AK5, AMPH, ANKRD34C-AS1, APBA1, APC, ASIC2, ATCAY, ATL1, ATP1A3, ATP6V0E2, ATP6V1A, ATP6V1C1, ATP6V1H, ATRNL1, ATXN7L3, B3GAT1, B4GAT1, BEX5, BMERB1,
BRINP1, BRSK1, C11orf87, C1orf216, C1QL3, C2orf80, CABP1, CACNG3, CACNG7, CACNG8, CADM2, CADPS, CALM3, CAMK2A, CAMK2N1, CBLN2, CCDC184, CCK, CDH8, CDK14, CDK5, CDK5R1, CDK5R2, CELF4, CEP15,
CHCHD6, CHN1, CHRNB2, CLEC2L, CNIH2, CNIH3, CNRIP1, CNTN5, CNTNAP2, CNTNAP5, COL26A1, CPNE6, CREG2, CSMD1, CSRNP3, CTNNA2, DACH2, DCLK1, DEAF1, DGKZ, DLG2, DLGAP1, DLGAP2, DNAJC6, DOK6,
DPF1, DPP10, DYNC1I1, ELAVL2, ELAVL4, ELFN2, ENC1, ENTREP2, EPB41L1, ERC2, FAIM2, FAM120A2P, FAM163B, FAM81A, FBLL1, FBXO41, FDX2, FEZF2, FGF13, FRMPD4, FSD1, FXYD7, GABBR2, GABRA3, GABRB3,
GABRG2, GAP43, GDAP1, GDAP1L1, GDPD1, GLRB, GNG3, GPR26, GPR45, GPRASP3, GPRIN1, GRIA1, GRIA2, GRIA3, GRIN2A, GRIN2B, GRIN3A, GRM7, HCN1, HECW1, HMGCLL1, HRK, HS3ST4, HSD11B1L, HTR1A,
IDS, INA, JPH3, KCNAB2, KCNC2, KCNH3, KCNIP4, KCNK4, KCNN1, KCNQ3, KCNV1, KCTD16, KIAA1549L, KIF1A, KIF3A, KIF3C, KIF5A, KIFAP3, KRT222, LASP1NB, LIMK1, LINC01122, LINC01234, LINC01476, LINC02192,
LINC02389, LINC02607, LINGO1, LMO4, LRFN2, LRFN5, LRRC4C, LRRTM2, LRRTM4, LY6H, MAGEE1, MAP1A, MAP2, MAP2K4, MAP7D2, MAPK10, MCHR2, MIR4500HG, MLLT11, MOAP1, MORN4, MPPED1, MYO5A, MYT1L, NALF1,
NANOS3, NAP1L2, NAP1L3, NAP1L5, NAPB, NAPG, NCALD, NCAM2, NCS1, NDFIP1, NECAB1, NEFM, NELL1, NELL2, NETO1, NEUROD6, NLK, NOS1AP, NPM2, NPTXR, NRCAM, NRG3, NRSN1, NRSN2, NRXN1,
NSF, NSMF, NYAP1, OLFM1, OLFM3, OR14I1, PABPC1L2A, PABPC1L2B, PACSIN1, PCDH19, PCDH8, PFN2, PGBD5, PGM2L1, PHF24, PLPPR4, PLPPR5, PNMA2, PNMA3, PNMA8A, PNMA8B, PPFIA2, PPP3R1, PPP4R4, PREPL,
PRKAR1B, PRKCG, PTER, PTPRD-DT, RAB3A, RAB3C, RAB6A, RAB6B, RGS4, RIMKLA, RNF11, RTN3, RUNDC3A, SCAMP5, SCN3B, SEPTIN3, SERPINI1, SEZ6L, SGTB, SHANK1, SLC17A7, SLC35F1, SLC4A10, SLC6A17, SLITRK1,
SLITRK5, SMIM10L2A, SMIM10L2B, SMIM17, SMIM43, SNAP91, SNCB, SNPH, SNTG1, ST6GALNAC5, STMN3, STOML1, STUM, STX1A, SULT4A1, SV2A, SVOP, SYN1, SYN2, SYNGR3, SYNJ1, SYP, SYT1, SYT13, SYT3,
TAFA1, TAFA2, TAGLN3, TBR1, TMEM132D, TMEM271, TMEM59L, TMOD2, TPPP, TUBB2A, UCHL1, VAMP2, VSNL1, VSTM2A, VSTM2A-OT1, VSTM2L, VSTM5, VWC2L, VXN, WDR7, WSB2, YWHAG, YWHAH, ZDHHC22, ZNF365

Kinase: EPHA5 (EPH receptor A5)
